Organism: Homo sapiens
Source: Rat Genome Database disease ontology annotations
Evidence codes: EXP inferred from experiment; IAGP association of genotype and phenotype; IEP expression pattern

Genes annotated directly (7):
- COL4A1 (collagen type IV alpha 1 chain): EXP from CTD PMID:16598045
- FGA (fibrinogen alpha chain): IAGP PMID:17951283
- FGG (fibrinogen gamma chain): IAGP PMID:17951283
- NOTCH3 (notch receptor 3): IAGP from ClinVar PMID:20038773
- NR1D1 (nuclear receptor subfamily 1 group D member 1): IAGP PMID:23083441
- SELP (selectin P): IEP PMID:20885295
- THBD (thrombomodulin): severity, IEP PMID:22170884

Further genes annotated to more specific terms (57):
- MT-TQ (mitochondrially encoded tRNA glutamine)
- NIT1 (nitrilase 1)
- MT-TH (mitochondrially encoded tRNA histidine)
- MYLK2 (myosin light chain kinase 2)
- MT-TE (mitochondrially encoded tRNA glutamic acid)
- MT-TL1 (mitochondrially encoded tRNA leucine 1 (UUA/G))
- MT-CO1 (mitochondrially encoded cytochrome c oxidase I)
- MEFV (MEFV innate immunity regulator, pyrin)
- MT-TF (mitochondrially encoded tRNA phenylalanine)
- MT-TR (mitochondrially encoded tRNA arginine)
- MT-TP (mitochondrially encoded tRNA proline)
- MT-TI (mitochondrially encoded tRNA isoleucine)
- AR (androgen receptor)
- MT-TK (mitochondrially encoded tRNA lysine)
- MT-ND3 (mitochondrially encoded NADH dehydrogenase 3)
- MT-TD (mitochondrially encoded tRNA aspartic acid)
- GLA (galactosidase alpha)
- MT-ATP6 (mitochondrially encoded ATP synthase 6)
- SOD1 (superoxide dismutase 1)
- MT-CO3 (mitochondrially encoded cytochrome c oxidase III)
- MT-TW (mitochondrially encoded tRNA tryptophan)
- MT-TN (mitochondrially encoded tRNA asparagine)
- MT-TM (mitochondrially encoded tRNA methionine)
- MT-ND5 (mitochondrially encoded NADH dehydrogenase 5)
- ARHGEF15 (Rho guanine nucleotide exchange factor 15)
- APP (amyloid beta precursor protein)
- POLG (DNA polymerase gamma, catalytic subunit)
- CTSA (cathepsin A)
- ITM2B (integral membrane protein 2B)
- MT-TY (mitochondrially encoded tRNA tyrosine)
- MT-TT (mitochondrially encoded tRNA threonine)
- MT-TG (mitochondrially encoded tRNA glycine)
- H19 (H19 imprinted maternally expressed transcript)
- MT-TS2 (mitochondrially encoded tRNA serine 2 (AGU/C))
- MT-TL2 (mitochondrially encoded tRNA leucine 2 (CUN))
- KRIT1 (KRIT1 ankyrin repeat containing)
- MT-TV (mitochondrially encoded tRNA valine)
- COL4A2 (collagen type IV alpha 2 chain)
- COLGALT1 (collagen beta(1-O)galactosyltransferase 1)
- MT-TS1 (mitochondrially encoded tRNA serine 1 (UCN))
- ACE (angiotensin I converting enzyme)
- AGT (angiotensinogen)
- MT-TC (mitochondrially encoded tRNA cysteine)
- MT-TA (mitochondrially encoded tRNA alanine)
- COL4A4 (collagen type IV alpha 4 chain)
- RPL36A-HNRNPH2 (RPL36A-HNRNPH2 readthrough)
- MT-ND6 (mitochondrially encoded NADH dehydrogenase 6)
- MT-CYB (mitochondrially encoded cytochrome b)
- SOD2 (superoxide dismutase 2)
- KAT6B (lysine acetyltransferase 6B)
- VDR (vitamin D receptor)
- IL1B (interleukin 1 beta)
- CST3 (cystatin C)
- IL1A (interleukin 1 alpha)
- MT-CO2 (mitochondrially encoded cytochrome c oxidase II)
- MT-ND4 (mitochondrially encoded NADH dehydrogenase 4)
- MT-ND1 (mitochondrially encoded NADH dehydrogenase 1)

Disease: brain small vessel disease
A brain disease characterized by abnormalities in the small blood vessels in the brain.
Identifier: DOID:0112313
Synonyms: brain small vessel diseases; BSVD; cerebral microangiopathies; cerebral microangiopathy; cerebral small vessel disease; cerebral small vessel diseases
Parent terms: is a cerebrovascular disease
Child terms with annotated genes: autosomal recessive brain small vessel disease 2B (1); brain small vessel disease 4 (1); brain small vessel disease 5 with osteoporosis (1); brain small vessel disease 6 with leukoencephalopathy (1); CST3-related cerebral amyloid angiopathy (3); brain small vessel disease 1 (2); autosomal dominant brain small vessel disease 2A (2); brain small vessel disease 3 (1); Fabry disease (10); MELAS syndrome (37); Lacunar Strokes (1); small artery occlusion (1)
